calcitonin binding (GO:0032841)
Mus musculus, miEAA, GO Annotations indirect mature

microRNAs (11):
- mmu-miR-1187
- mmu-miR-466a-5p
- mmu-miR-466k
- mmu-miR-466o-5p
- mmu-miR-466b-5p
- mmu-miR-466l-5p
- mmu-miR-466c-5p
- mmu-miR-466e-5p
- mmu-miR-466p-5p
- mmu-miR-466d-5p
- mmu-miR-466i-5p
